Organism: Homo sapiens
Source: miEAA, miRPathDB GO Biological process mature

microRNAs (2):
hsa-miR-223-3p, hsa-miR-29b-1-5p

microRNA set: interleukin-9-mediated signaling pathway
